PMC7948572-mmc4.xlsx-overlap Genes With Mof-liver-DCLK3 DCLK3
Homo sapiens, Enrichr library Rummagene kinases

Study: PMC7948572
Set type: gene sets mined from supplementary tables of open-access papers
Resource: https://rummagene.com/

Genes (168):
AASS, ABAT, ABCA1, ABCA6, ABCB11, ACADSB, ACER2, ACYP1, ADAMTS4, ADAMTS7, AMDHD1, ANXA2, ANXA2P2, ASB11, ASS1, ATF3, BAX, BTC, CCDC107, CCDC17, CCDC30, CCR3, CD33, CDC25A, CDKN1A,
CEBPD, CGREF1, CH25H, CIDEA, CIDEC, CKS1B, CLCF1, CLDN23, CPS1, CXCL5, CXCL6, CYP1A2, DDIT3, DDIT4, DEFB1, DUSP10, DUSP19, DUSP8, E2F7, EGLN3, ENPP5, EPPK1, ETV4, F2RL1, FABP1,
FABP4, FGF21, FKBP5, FMNL2, FST, FTH1, G6PC1, GAS1, GLS2, GPC3, GPRC5A, GSTA1, GSTA2, GSTA3, GSTA5, H2AJ, HAAO, HAL, HCAR2, HCAR3, HCN2, HDC, HMGN5, IFI27, IFI27L1,
IFI27L2, IGSF10, IL1RAP, IL20RB, IL3RA, IQGAP1, ITGA6, ITPRIPL2, JUN, KCNJ10, KDELR3, KLHDC8A, KRT18, KRT8, LCN2, LGALS3, LYVE1, MAB21L3, MAP9, MARCO, MCM10, MGAM, MKX, MT1X, MT2A,
MTHFD2, MTMR11, MTX3, MVD, MYO16, NAA60, NOP58, NSDHL, NTN3, ODAD3, OLR1, OTUB2, PDGFA, PDZK1IP1, PFKFB3, PHLDA3, PPM1K, PPP1R9A, PTGDS, PTPN2, PTPRN2, PTTG1, PTTG2, PTTG3P, RASL10B,
RELL1, RGS5, RNF152, ROPN1L, RPP38, RPSA, RPSA2, SAA1, SAA2, SDCBP2, SEMA4G, SEMA6B, SERPINE1, SERTAD1, SIGLEC6, SLC16A1, SLC16A11, SLC2A1, SPC24, SPHK1, SPIRE1, SPON1, SUCNR1, TAGLN2, TFPI2,
TIMP4, TJP2, TLCD2, TMEM252, TMX2, TNFRSF12A, TOX2, TRAM2, TTC39A, TUBA1B, TUBB2A, TUBB2B, UBD, UGT2A3, UGT3A1, UGT3A2, WDPCP, ZNF467
